# acetoacetate-CoA ligase activity

Organism: Bos taurus
Source: Gene Ontology annotations
Aspect: molecular function
Evidence codes: IEA electronic annotation

Catalysis of the reaction: acetoacetate + ATP + CoA = acetoacetyl-CoA + AMP + diphosphate + H+.

Genes annotated directly (1):
- AACS (acetoacetyl-CoA synthetase): enables, IEA

Identifier: GO:0030729
Synonyms: acetoacetyl-CoA synthetase activity
Parent terms: is a CoA-ligase activity
